GO term: transcription elongation factor complex
Species: Dictyostelium discoideum
Database: Gene Ontology annotations
Description: Any protein complex that interacts with RNA polymerase II to increase (positive transcription elongation factor) or reduce (negative transcription elongation factor) the rate of transcription elongation.
Identifier: GO:0008023
Parent terms: is a nuclear protein-containing complex; part of nucleoplasm
Child terms with annotated genes: cyclin/CDK positive transcription elongation factor complex (4); Cdc73/Paf1 complex (6); NELF complex (2); DSIF complex (2); FACT complex (2); elongin complex (2)
Aspect: cellular component
Evidence codes: IBA biological aspect of ancestor; IEA electronic annotation; ISS sequence or structural similarity

Genes annotated directly (5):
- elof1 (elongation factor 1): part of, IBA
- elp4 (RNA polymerase II elongator complex subunit): part of, ISS
- ctr9 (RNA polymerase II complex component): part of, ISS
- DDB_G0285635 (hypothetical protein): part of, IEA
- spt6 (SH2 domain-containing protein): part of, IBA

Further genes annotated to more specific terms (17):
- cdc73 (RNA polymerase II complex component)
- cdk9-1 (CDK family protein kinase)
- cdk9-2 (CDK family protein kinase)
- cycK (hypothetical protein)
- DDB_G0268678 (TH1 family protein)
- DDB_G0269992 (hypothetical protein)
- DDB_G0278487 (CDK family protein kinase)
- DDB_G0284195 (hypothetical protein)
- DDB_G0284201 (hypothetical protein)
- DDB_G0286523 (hypothetical protein)
- leo1 (RNA polymerase II complex component)
- paf1 (RNA polymerase II-associated factor 1)
- spt16 (FACT complex subunit SPT16)
- spt4 (transcription initiation factor Spt4)
- spt5 (transcription initiation factor Spt5)
- ssrp1 (FACT complex subunit SSRP1)
- wdr61 (WD40 repeat-containing protein)
